Organism: Mus musculus
Source: miEAA, miRPathDB GO Biological process mature

microRNAs (12):
mmu-miR-449b mmu-miR-449c-5p mmu-miR-34a-5p mmu-miR-532-5p mmu-miR-135b-5p mmu-miR-23a-3p mmu-miR-449a-5p mmu-miR-511-5p mmu-miR-135a-5p mmu-miR-34c-5p mmu-miR-582-5p mmu-miR-23b-3p

microRNA set: positive regulation of epidermal cell differentiation
